GOBP_HIPPO_SIGNALING
Mus musculus, MSigDB 2026.2.Mm, GO biological process

hippo signaling

Exact source: GO:0035329

Members (65):
- Aars1 (alanyl-tRNA synthetase 1)
- Ajuba (ajuba LIM protein)
- Amot (angiomotin)
- Amotl1 (angiomotin-like 1)
- Amotl2 (angiomotin-like 2)
- Arrdc3 (arrestin domain containing 3)
- Cit (citron)
- Coro7 (coronin 7)
- Dchs1 (dachsous cadherin related 1)
- Dchs2 (dachsous cadherin related 2)
- Dlg5 (discs large MAGUK scaffold protein 5)
- Fat4 (FAT atypical cadherin 4)
- Frmd6 (FERM domain containing 6)
- Gpr87 (G protein-coupled receptor 87)
- Iqschfp (Iqcj and Schip1 fusion protein)
- Kpna4 (karyopherin subunit alpha 4)
- Kpnb1 (karyopherin subunit beta 1)
- Lats1 (large tumor suppressor)
- Lats2 (large tumor suppressor 2)
- Limd1 (LIM domains containing 1)
- Map2k3 (mitogen-activated protein kinase kinase 3)
- Map4k4 (mitogen-activated protein kinase kinase kinase kinase 4)
- Mapk14 (mitogen-activated protein kinase 14)
- Mark3 (MAP/microtubule affinity regulating kinase 3)
- Mob1a (MOB kinase activator 1A)
- Mob1b (MOB kinase activator 1B)
- Mob3b (MOB kinase activator 3B)
- Mob4 (MOB family member 4, phocein)
- Nek8 (NIMA (never in mitosis gene a)-related expressed kinase 8)
- Nf2 (neurofibromin 2)
- Nuak2 (NUAK family, SNF1-like kinase, 2)
- Ppp2ca (protein phosphatase 2 (formerly 2A), catalytic subunit, alpha isoform)
- Ppp2r1a (protein phosphatase 2, regulatory subunit A, alpha)
- Prpf4b (pre-mRNA processing factor 4B)
- Ptpn14 (protein tyrosine phosphatase, non-receptor type 14)
- Ptpn21 (protein tyrosine phosphatase, non-receptor type 21)
- Sav1 (salvador family WW domain containing 1)
- Schip1 (schwannomin interacting protein 1)
- Sfn (stratifin)
- Shank2 (SH3 and multiple ankyrin repeat domains 2)
- Sike1 (suppressor of IKBKE 1)
- Sirt1 (sirtuin 1)
- Slmap (sarcolemma associated protein)
- Sox11 (SRY (sex determining region Y)-box 11)
- Src (src proto-oncogene, non-receptor tyrosine kinase)
- Stk3 (serine/threonine kinase 3)
- Stk4 (serine/threonine kinase 4)
- Strip1 (striatin interacting protein 1)
- Strip2 (striatin interacting protein 2)
- Strn3 (striatin, calmodulin binding protein 3)
- Strn4 (striatin, calmodulin binding protein 4)
- Tead1 (TEA domain family member 1)
- Tead2 (TEA domain family member 2)
- Tead3 (TEA domain family member 3)
- Tead4 (TEA domain family member 4)
- Tial1 (Tia1 cytotoxic granule-associated RNA binding protein-like 1)
- Vcp (valosin containing protein)
- Vgll4 (vestigial like family member 4)
- Wtip (WT1 interacting protein)
- Wwc1 (WW, C2 and coiled-coil domain containing 1)
- Wwc2 (WW, C2 and coiled-coil domain containing 2)
- Wwtr1 (WW domain containing transcription regulator 1)
- Yap1 (yes-associated protein 1)
- Ywhab (tyrosine 3-monooxygenase/tryptophan 5-monooxygenase activation protein, beta polypeptide)
- Ywhae (tyrosine 3-monooxygenase/tryptophan 5-monooxygenase activation protein, epsilon polypeptide)
